Organism: Rattus norvegicus
Source: Rat Genome Database disease ontology annotations
Evidence codes: ISO sequence orthology

Genes annotated directly (1):
- Rere (arginine-glutamic acid dipeptide repeats): ISO from OMIM; ISO from ClinVar PMID:17576681; ISO PMID:29330883

Disease: Neurodevelopmental Disorder with or without Anomalies of the Brain, Eye, or Heart
An autosomal dominant syndrome characterized by onset in infancy of developmental delay, intellectual disability, and behavioral disorders, such as autism spectrum disorders. (OMIM)
Identifier: DOID:9004468
Synonyms: NEDBEH; RERE-related condition; RERE-RELATED DISORDERS
Parent terms: is a congenital heart disease; is a Neurodevelopmental Disorders; is a Eye Abnormalities
